Organism: Homo sapiens
Source: miEAA, NPInter mature

microRNAs (14):
hsa-miR-137-3p hsa-miR-382-5p hsa-miR-140-3p hsa-miR-216a-3p hsa-miR-509-3p hsa-miR-126-3p hsa-miR-1202 hsa-miR-509-3-5p hsa-miR-9-3p hsa-miR-100-5p hsa-miR-26a-2-3p hsa-miR-885-3p hsa-miR-548u hsa-miR-136-3p

microRNA set: ORMDL1
